Set: Captopril
Species: Homo sapiens
Database: Harmonizome dataset HMDB Metabolites of Enzymes
Description: A L-proline derivative in which L-proline is substituted on nitrogen with a (2S)-2-methyl-3-sulfanylpropanoyl group. It is used as an anti-hypertensive ACE inhibitor drug. (Chemical Entities of Biological Interest Ontology, CHEBI_3380)
Link: http://www.hmdb.ca/metabolites/HMDB15328
Set type: metabolite
Association: protein-metabolite associations by manual literature curation
Measurement: association by literature curation

Genes (7):
- SLC22A6 (solute carrier family 22 member 6)
- ACE (angiotensin I converting enzyme)
- SLC15A1 (solute carrier family 15 member 1)
- MMP9 (matrix metallopeptidase 9)
- CYP2D6 (cytochrome P450 family 2 subfamily D member 6 (gene/pseudogene))
- ABCB1 (ATP binding cassette subfamily B member 1)
- MMP2 (matrix metallopeptidase 2)
